Organism: Homo sapiens
Source: CellMarker 2.0
Tissue: Colon
Condition: Colon Cancer

Marker genes (6):
- CD4 (CD4 molecule): experiment (PMID 34975867)
- CD3δ: experiment (PMID 34975867)
- IL7R (interleukin 7 receptor): experiment (PMID 35221332)
- CD3ε: experiment (PMID 34975867)
- PTPRC (protein tyrosine phosphatase receptor type C): experiment (PMID 33545427)
- CD3γ: experiment (PMID 34975867)

Cell type: T cell, Colon, Colon Cancer
Cell Ontology: CL:0000084
Papers: Identification of Novel Population-Specific Cell Subsets in Chinese Ulcerative Colitis Patients Using Single-Cell RNA Sequencing. Cellular and molecular gastroenterology and hepatology 2021 (PMID 33545427) | Colorectal Cancer-Associated Immune Exhaustion Involves T and B Lymphocytes and Conventional NK Cells and Correlates With a Shorter Overall Survival. Frontiers in immunology 2022 (PMID 34975867) | Single-cell transcriptomic profiling unravels the adenoma-initiation role of protein tyrosine kinases during colorectal tumorigenesis. Signal transduction and targeted therapy 2022 (PMID 35221332)
